N-terminal protein N-methyltransferase activity
Xenopus tropicalis, Gene Ontology annotations

Catalysis of the transfer of a methyl group from S-adenosyl-L-methionine (AdoMet) to the alpha-amino group of the N-terminal amino or imino acid residue of a protein substrate. For example, yeast Tae1p and mammalian family member METTL11A preferentially modify the N-terminal residue of substrates with the N-terminal sequence X-Pro-Lys, where X can be Pro, Ala, or Ser.

Identifier: GO:0071885
Parent terms: is a protein methyltransferase activity; is a S-adenosylmethionine-dependent methyltransferase activity
Aspect: molecular function
Evidence codes: IBA biological aspect of ancestor; IEA electronic annotation; ISS sequence or structural similarity

Genes annotated directly (4):
- LOC116407067 (N-terminal Xaa-Pro-Lys N-methyltransferase 1-like): enables, IEA; IBA
- ntmt1 (N-terminal Xaa-Pro-Lys N-methyltransferase 1): enables, IEA; ISS; IBA
- ntmt2 (N-terminal Xaa-Pro-Lys N-methyltransferase 2): enables, IEA; IBA
- LOC100145493 (uncharacterized LOC100145493): enables, IEA
